positive regulation of T-helper 17 cell lineage commitment (GO:2000330)
Homo sapiens, miEAA, GO Annotations indirect mature

microRNAs (30):
- hsa-miR-4295
- hsa-miR-6511a-3p
- hsa-miR-216a-5p
- hsa-miR-640
- hsa-miR-4705
- hsa-miR-4777-3p
- hsa-miR-16-5p
- hsa-miR-301b-3p
- hsa-miR-378a-5p
- hsa-miR-6736-3p
- hsa-miR-130b-3p
- hsa-miR-6511b-3p
- hsa-miR-10a-5p
- hsa-miR-6787-3p
- hsa-miR-454-3p
- hsa-miR-6790-3p
- hsa-miR-6854-5p
- hsa-miR-764
- hsa-miR-4284
- hsa-miR-3666
- hsa-miR-301a-3p
- hsa-miR-130a-3p
- hsa-miR-6821-3p
- hsa-miR-148a-3p
- hsa-miR-148b-3p
- hsa-miR-125a-3p
- hsa-miR-3614-3p
- hsa-miR-152-3p
- hsa-miR-3934-5p
- hsa-miR-103b
